# DNA biosynthetic process

Organism: Rattus norvegicus
Source: Gene Ontology annotations
Aspect: biological process
Evidence codes: IEA electronic annotation; IMP mutant phenotype; ISO sequence orthology; ISS sequence or structural similarity

The biosynthetic process resulting in the formation of DNA.

Genes annotated directly (7):
- Src (SRC proto-oncogene, non-receptor tyrosine kinase): involved in, IMP PMID:9227431
- Pold2 (DNA polymerase delta 2, accessory subunit): involved in, ISO
- Pold1 (DNA polymerase delta 1, catalytic subunit): involved in, IMP PMID:11959615; IEA; ISO
- Poll (DNA polymerase lambda): involved in, ISS; IEA; ISO
- Pola1 (DNA polymerase alpha 1, catalytic subunit): involved in, IMP PMID:9099618
- Pole (DNA polymerase epsilon, catalytic subunit): involved in, IMP PMID:11959615
- Pold3 (DNA polymerase delta 3, accessory subunit): involved in, ISO

Genes annotated directly: involved in, IEA (10):
AABR07043115.1 Dntt Lig1 Lig3 Lig4 Pola2 Polb Polg Polg2 Polm

Genes annotated directly: involved in, IEA; ISO (4):
- Polk (DNA polymerase kappa)
- Rev1 (REV1, DNA directed polymerase)
- Rev3l (REV3 like, DNA directed polymerase zeta catalytic subunit)
- Tert (telomerase reverse transcriptase)

Genes annotated directly: acts upstream of or within, ISO (5):
Lox, Pam16, Phb1, Smpd3, Sphk1

Further genes annotated to more specific terms (53):
- Haus3 (HAUS augmin-like complex, subunit 3)
- Xrcc5 (X-ray repair cross complementing 5)
- Tk1 (thymidine kinase 1)
- Wrnip1 (WRN helicase interacting protein 1)
- Rad50 (RAD50 double strand break repair protein)
- Dtl (denticleless E3 ubiquitin protein ligase adapter)
- Spata22 (spermatogenesis associated 22)
- Dkc1 (dyskerin pseudouridine synthase 1)
- LOC100363428 (PCNA-associated factor-like)
- Ptges3 (prostaglandin E synthase 3)
- Rrm2b (ribonucleotide reductase regulatory TP53 inducible subunit M2B)
- Polq (DNA polymerase theta)
- Sycp1 (synaptonemal complex protein 1)
- Pold4 (DNA polymerase delta 4, accessory subunit)
- Trex1 (three prime repair exonuclease 1)
- Sprtn (SprT-like N-terminal domain)
- Nop10 (NOP10 ribonucleoprotein)
- Vcp (valosin-containing protein)
- Pinx1 (PIN2/TERF1 interacting, telomerase inhibitor 1)
- Cdk2 (cyclin dependent kinase 2)
- Parp10 (poly (ADP-ribose) polymerase family, member 10)
- Terf1 (telomeric repeat binding factor 1)
- Wrap53 (WD repeat containing, antisense to TP53)
- Nhp2 (NHP2 ribonucleoprotein)
- Wrn (WRN RecQ like helicase)
- Hsp90aa1 (heat shock protein 90 alpha family class A member 1)
- Faap20 (FA core complex associated protein 20)
- Acd (ACD, shelterin complex subunit and telomerase recruitment factor)
- Sycp3 (synaptonemal complex protein 3)
- Poldip2 (DNA polymerase delta interacting protein 2)
- Zbtb1 (zinc finger and BTB domain containing 1)
- Polh (DNA polymerase eta)
- Hmbox1 (homeobox containing 1)
- Pole2 (DNA polymerase epsilon 2, accessory subunit)
- Hsp90ab1 (heat shock protein 90 alpha family class B member 1)
- Pclaf (PCNA clamp associated factor)
- Terf2 (telomeric repeat binding factor 2)
- Mad2l2 (mitotic arrest deficient 2 like 2)
- Pcna (proliferating cell nuclear antigen)
- Poln (DNA polymerase nu)
- Hrob (homologous recombination factor with OB-fold)
- Pot1 (protection of telomeres 1)
- Rrm1 (ribonucleotide reductase catalytic subunit M1)
- Rrm2 (ribonucleotide reductase regulatory subunit M2)
- Tep1 (telomerase associated protein 1)
- AABR07027267.1
- Terc (telomerase RNA component)
- Cdkn2d (cyclin dependent kinase inhibitor 2D)
- Tex12 (testis expressed 12)
- Poli (DNA polymerase iota)
- Primpol (primase and DNA directed polymerase)
- Gar1 (GAR1 ribonucleoprotein)
- Sirt1 (sirtuin 1)

Identifier: GO:0071897
Synonyms: DNA anabolism; DNA biosynthesis; DNA formation; DNA synthesis
Parent terms: is a DNA metabolic process; is a nucleic acid biosynthetic process
Child terms with annotated genes: DNA synthesis involved in DNA repair (19); RNA-templated DNA biosynthetic process (22); DNA synthesis involved in DNA replication (26)
